Phenotype: iron levels decreased
Species: Caenorhabditis elegans
Database: WormBase phenotype annotations
Description: Animals (or cells of the animal) exhibit reduced levels of iron in the body (or cells) compared to controls.
Identifier: WBPhenotype:0002637
Parent terms: is a iron homeostasis variant

Genes whose perturbation gives this phenotype (1):
- ftn-2 (Ferritin): (allele) WBPaper00064473
